# ABprpaaapa

Organism: Caenorhabditis elegans
Source: Alliance of Genome Resources curated wild-type expression

embryonic cell

Genes expressed here (3):
- ten-1 (EGF-like domain-containing protein;Teneurin-1;Tox-GHH domain-containing protein): (Nematoda Life Stage, in situ reporter) PMID:15936327
- elt-6 (Transcription factor elt-6): (Nematoda Life Stage, in situ reporter) PMID:11532911
- egl-18 (Putative transcription factor egl-18): (Nematoda Life Stage, in situ reporter) PMID:11532911

Identifier: WBbt:0006149
Parent terms: is a embryonic cell
